GO0005868 cytoplasmic dynein complex
Mus musculus, miEAA, miRWalk GO mature

microRNAs (3):
- mmu-miR-181a-5p
- mmu-miR-362-5p
- mmu-miR-15a-5p
